GO term: phosphatidylinositol catabolic process
Species: Saccharomyces cerevisiae S288C
Database: Gene Ontology annotations
Description: The chemical reactions and pathways resulting in the breakdown of phosphatidylinositol, any glycophospholipid with its sn-glycerol 3-phosphate residue is esterified to the 1-hydroxyl group of 1D-myo-inositol.
Identifier: GO:0031161
Synonyms: phosphatidylinositol breakdown; phosphatidylinositol catabolism; phosphatidylinositol degradation; PtdIns catabolic process; PtdIns catabolism
Parent terms: is a glycerophospholipid catabolic process; is a phosphatidylinositol metabolic process
Aspect: biological process
Evidence codes: IMP mutant phenotype

Genes annotated directly (1):
- FMP30 (N-acetylphosphatidylethanolamine-hydrolyzing phospholipase D): involved in, IMP (part of negative regulation of ubiquinone biosynthetic process) PMID:42218121
